Phenotype: vacuole
Species: Drosophila melanogaster
Database: FlyBase phenotype annotations (phenotypic class, or the anatomical structure affected)

Genes whose perturbation gives this phenotype (16):
- Ubqn (Ubiquilin): Ubqn<1> (somatic clone, third instar larval stage) PMID:30804504
- SNF4Agamma (SNF4/AMP-activated protein kinase gamma subunit): SNF4Aγ<loe> PMID:22970217
- tau (tau): tau<P251L> (adult stage, increased number) PMID:38599684
- Dld: Dld<Δ> (adult stage, increased number) PMID:39838082
- sws (swiss cheese): sws<1> PMID:22227001
- BckdhB (Branched chain keto acid dehydrogenase E1 subunit beta): Bckdhb<Δ> (adult stage, increased number) PMID:39838082
- Cubn2 (Cubilin 2): Cubn2<E3-1> (larval stage) PMID:34738617
- sni (sniffer): sni<1> (adult stage, progressive) PMID:22227001
- Galphao (G protein alpha subunit o): Gαo<G203R> (adult stage, increased number) PMID:36206333
- CG8176 (uncharacterized protein): Sgip1<KO-WS> (adult stage, increased number) PMID:39332416
- mir-210 (mir-210 stem loop): mir-210<Δ> (adult stage) PMID:30670478
- Vps11 (Vacuolar protein sorting 11): Vps11<LL06553> (larval stage) PMID:27253064
- Dbct (Dihydrolipoamide branched chain transacylase E2): Dbct<Δ> (adult stage, increased number) PMID:39838082
- slo (slowpoke): slo<1> (adult stage, increased number) PMID:31438578
- BckdhA (Branched chain keto acid dehydrogenase E1 subunit alpha): Bckdha<Δ> (adult stage, increased number) PMID:39838082
- Bcat (Branched chain amino acid transaminase): Bcat<Δ> (adult stage, increased number) PMID:39838082
